microRNA: mmu-miR-879-5p
Species: Mus musculus
Database: DIANA-TarBase v9

Targets supported by HITS-CLIP (121):
- Abi1 (abl interactor 1)
- Anxa7 (annexin A7)
- Apc (APC, WNT signaling pathway regulator)
- Arf4 (ARF GTPase 4)
- Atf7 (activating transcription factor 7)
- Atp6ap2 (ATPase, H+ transporting, lysosomal accessory protein 2)
- Atxn2l (ataxin 2-like)
- Birc6 (baculoviral IAP repeat-containing 6)
- Bptf (bromodomain PHD finger transcription factor)
- Cask (calcium/calmodulin dependent serine protein kinase)
- Ccnd1 (cyclin D1)
- Ccnt2 (cyclin T2)
- Cdk14 (cyclin dependent kinase 14)
- Cltc (clathrin heavy chain)
- Cnot6l (CCR4-NOT transcription complex, subunit 6-like)
- Colec12 (collectin sub-family member 12)
- Cope (coatomer protein complex, subunit epsilon)
- Coro2a (coronin, actin binding protein 2A)
- Cul3 (cullin 3)
- Dag1 (dystroglycan 1)
- Ddx50 (DExD box helicase 50)
- Dennd4a (DENN domain containing 4A)
- Dgkd (diacylglycerol kinase, delta)
- Dock10 (dedicator of cytokinesis 10)
- Dock4 (dedicator of cytokinesis 4)
- Dse (dermatan sulfate epimerase)
- Dst (dystonin)
- Ecd (ecdysoneless cell cycle regulator)
- Emsy (EMSY, BRCA2-interacting transcriptional repressor)
- Ero1a (endoplasmic reticulum oxidoreductase 1 alpha)
- Esyt1 (extended synaptotagmin-like protein 1)
- Fam120a (family with sequence similarity 120, member A)
- Fam91a1 (family with sequence similarity 91, member A1)
- Fmn1 (formin 1)
- Foxp1 (forkhead box P1)
- Fyb1 (FYN binding protein 1)
- Herc2 (HECT and RLD domain containing E3 ubiquitin protein ligase 2)
- Hipk2 (homeodomain interacting protein kinase 2)
- Hnrnpa2b1 (heterogeneous nuclear ribonucleoprotein A2/B1)
- Htt (huntingtin)
- Il2rg (interleukin 2 receptor, gamma chain)
- Itch (itchy, E3 ubiquitin protein ligase)
- Kcnj2 (potassium inwardly-rectifying channel, subfamily J, member 2)
- Kcnn4 (potassium intermediate/small conductance calcium-activated channel, subfamily N, member 4)
- Kmt2a (lysine (K)-specific methyltransferase 2A)
- Kmt2e (lysine (K)-specific methyltransferase 2E)
- Kpna4 (karyopherin subunit alpha 4)
- Kpnb1 (karyopherin subunit beta 1)
- Larp4b (La ribonucleoprotein 4B)
- Lars1 (leucyl-tRNA synthetase 1)
- Lasp1 (LIM and SH3 protein 1)
- Lca5 (Leber congenital amaurosis 5 (human))
- Lcorl (ligand dependent nuclear receptor corepressor-like)
- Ldlr (low density lipoprotein receptor)
- Lhfpl2 (lipoma HMGIC fusion partner-like 2)
- Luc7l3 (LUC7-like 3 (S. cerevisiae))
- Macf1 (microtubule-actin crosslinking factor 1)
- Mafg (Maf bZIP transcription factor G)
- Maml3 (mastermind like transcriptional coactivator 3)
- Mbnl1 (muscleblind like splicing regulator 1)
- Mef2d (myocyte enhancer factor 2D)
- Mon2 (MON2 homolog, regulator of endosome to Golgi trafficking)
- Mtmr3 (myotubularin related protein 3)
- Mycbp2 (MYC binding protein 2, E3 ubiquitin protein ligase)
- Mylip (myosin regulatory light chain interacting protein)
- Myo1c (myosin IC)
- Naa15 (N(alpha)-acetyltransferase 15, NatA auxiliary subunit)
- Nabp1 (nucleic acid binding protein 1)
- Ncapd3 (non-SMC condensin II complex, subunit D3)
- Niban2 (niban apoptosis regulator 2)
- Nop56 (NOP56 ribonucleoprotein)
- Nrp2 (neuropilin 2)
- Nup188 (nucleoporin 188)
- Osbpl8 (oxysterol binding protein-like 8)
- Phf3 (PHD finger protein 3)
- Plk2 (polo like kinase 2)
- Pnpt1 (polyribonucleotide nucleotidyltransferase 1)
- Ppp1r10 (protein phosphatase 1, regulatory subunit 10)
- Ppp2r1a (protein phosphatase 2, regulatory subunit A, alpha)
- Psd3 (pleckstrin and Sec7 domain containing 3)
- Qki (quaking, KH domain containing RNA binding)
- Rab39a (RAB39A, member RAS oncogene family)
- Rnf213 (ring finger protein 213)
- Sec63 (SEC63 homolog, protein translocation regulator)
- Secisbp2l (SECIS binding protein 2-like)
- Setd2 (SET domain containing 2)
- Setd5 (SET domain containing 5)
- Sfxn3 (sideroflexin 3)
- Shtn1 (shootin 1)
- Snd1 (staphylococcal nuclease and tudor domain containing 1)
- Spg21 (SPG21, maspardin)
- Sptan1 (spectrin alpha, non-erythrocytic 1)
- Srrm2 (serine/arginine repetitive matrix 2)
- Ssh2 (slingshot protein phosphatase 2)
- Stab1 (stabilin 1)
- Susd6 (sushi domain containing 6)
- Syne1 (spectrin repeat containing, nuclear envelope 1)
- Synj1 (synaptojanin 1)
- Taok1 (TAO kinase 1)
- Tbl1xr1 (Tbl1x/y related 1)
- Tbrg1 (transforming growth factor beta regulated gene 1)
- Tcf7l2 (transcription factor 7 like 2, T cell specific, HMG box)
- Tep1 (telomerase associated protein 1)
- Thbd (thrombomodulin)
- Tln1 (talin 1)
- Tmem9b (TMEM9 domain family, member B)
- Top1 (topoisomerase (DNA) I)
- Tox4 (TOX high mobility group box family member 4)
- Tpm1 (tropomyosin 1, alpha)
- Trappc8 (trafficking protein particle complex 8)
- Trib1 (tribbles pseudokinase 1)
- Trpm7 (transient receptor potential cation channel, subfamily M, member 7)
- Txn1 (thioredoxin 1)
- Vcpip1 (valosin containing protein (p97)/p47 complex interacting protein 1)
- Wdr26 (WD repeat domain 26)
- Zbed6 (zinc finger, BED type containing 6)
- Zeb2 (zinc finger E-box binding homeobox 2)
- Zfc3h1 (zinc finger, C3H1-type containing)
- Zfhx3 (zinc finger homeobox 3)
- Zmym2 (zinc finger, MYM-type 2)
- Znfx1 (zinc finger, NFX1-type containing 1)
